Regulon: SMB binding targets (part 3 of 3)
Species: Arabidopsis thaliana
Database: Plant Cistrome DAP-seq (O'Malley et al. 2016)
Family: NAC
Product: NAC (No Apical Meristem) domain transcriptional regulator superfamily protein
GEO sample: GSM1925595
Assay: DAP-seq on PCR-amplified, unmethylated leaf genomic DNA
Peaks: 23913
Target rule: peak summit from 1,000 bp upstream to 200 bp downstream of the gene start

Genes with a peak near their start, continued:
AT3G51670, AT1G13010, TBL19, CAMS1, CRK11, AT2G10340, NEK4, AT4G11340, SIS3, AT5G56368, AT3G61610, AT5G10570, AT1G01300, AT5G14550, CYC1BAT, AT2G03780, AT3G01313, AT1G76630, AAP4, CLPB3, AT4G35295, RD2, ABCE3, AT1G60380, AT1G76120,
AT4G09630, ATPXG2, AT2G31930, AT1G04990, DEG9, LDL2, DAZ1, BGLU40, AT2G34370, AT1G34575, MP, AT5G55980, FACT, AT3G15290, AT2G34580, AT4G16235, SDH1-2, PK3, DCAF1, MYBR1, AT1G58007, AT1G61610, AT3G52270, AT3G15700, AT5G54460,
AT1G43610, AT2G18193, AT2G34590, AT3G10440, AT2G18190, AT4G08530, AT2G32600, AT1G65830, AT4G19095, AT3G45310, LHCB2.3, HIPL2, BASL, AT2G34985, AT1G62520, BAG2, AT3G61720, AIP3, AT5G02980, AT3G10430, NAC012, AT3G18957, AT1G53440, ATAN11, CSLD2,
AT3G20680, PRA1.A2, PAF1, AT5G09710, AT2G29790, UGT74D1, GLX2-4, ARK3, ALMT1, AT1G04680, RLP23, AT2G27060, AT2G44730, AT2G18900, AT3G02320, NRPE7, AT4G40020, U6-29, AT5G48335, AT3G56430, AT3G25130, AT1G07920, AT1G20120, LPLAT2, AT4G37510,
AT1G30060, BIO1, AT1G73602, AT1G79190, AT3G43750, AT5G48900, A/N-InvA, AT1G54620, AT1G08410, LIS, EMF1, AT2G19210, AT2G44255, AT5G51195, AT1G13200, AT2G22180, AT4G34170, ATG18H, AT1G51645, AT1G30080, AT1G52460, ACA2, AT5G03580, SHD, AT1G63100,
VPS46.1, sks3, EXO70D2, CIPK21, AT3G49460, AT5G62900, CRR6, CYP71A25, NAC058, AT4G21920, AT1G35630, AtNug2, AT5G01215, FIP2, ABCG16, AT1G74770, AT4G15810, LPAT3, AT5G44950, AT4G10596, AT1G79630, STP4, TCH2, AT1G02575, AT5G19850,
AT1G64600, AT3G53320, AT4G36530, ALA3, UPF3, AT1G48510, AT5G44990, NRPB10, ACS8, AT5G11990, AT3G25840, NET1D, TOPP6, AT5G13880, AT3G09540, TOPP3, OLEO2, PHYC, AT2G37110, AT5G09560, FRS8, AT5G53230, AT3G23040, AT1G58225, AT1G77940,
ftsh10, WRKY8, AT2G43230, AT5G61390, GPT2, AT5G55950, ADF4, CPK31, WRR4, ISU1, AT4G19400, HUB1, AT4G19570, IAA10, AT4G22754, AT2G27410, AT5G26130, CLE1, AT3G12100, U6-1, RL6, VAMP726, AT1G22900, PTR1, AT1G31550,
AT2G19530, AT3G03847, AT3G26910, AT5G43560, AIRP2, SPPA, AT5G64450, AT1G56085, AT2G24545, AT5G26670, AT3G63006, AT5G44065, SHT, AT5G40750, AT5G08750, AT2G12475, AT5G19190, AT5G64505, AT1G50890, AT1G22065, AT1G68140, AT1G76970, AT1G20940, AT4G22310, AT5G60615,
AT5G04386, AT3G25545, AT5G58110, HLL, NRPD1A, AT5G13340, AtMT4a, AT2G45720, CYP86C3, AT3G22690, AT5G18475, PEX19-1, IQD31, AT5G06440, AT5G60080, AKR4C11, SHOT1, SK6, AT1G28860, AT1G04295, AT4G25900, XTH19, KT1, AT4G39110, AT3G23330,
bZIP68, AT1G67020, AT3G55160, AT2G30100, AT5G53490, MGP, AT5G14520, Hop2, AT4G00560, AT3G24450, OFP8, CYP71B10, AT3G45510, AT5G11600, AT3G22620, AT1G07500, SCRL13, AT1G72920, LSMT-L, AT1G72620, AT1G05320, SDG16, ISA1, AT5G55520, ABCA8,
RK3, AT5G07600, LUP1, AT1G63010, AT5G41270, AT5G61940, AT4G11910, YSL2, CLE12, COPT5, AT1G12440, AT3G59020, AT2G05060, AT3G04750, AT4G31398, MYB85, AT5G44578, AT1G67280, AT2G42485, AT2G24310, AT5G37160, AT1G74400, AT4G39840, ARI10, AT4G22850,
AT4G17960, CYP705A33, SNL1, AT1G31710, AT3G03400, AT2G29065, AT3G18960, AT1G32930, AT1G65490, AUR1, AT2G20790, AT1G26880, AT3G45180, AT1G27090, 4CL1, AGT2, AT1G62630, AT3G59080, MSS1, AT5G02385, GLN1;4, AT3G59240, AT3G05910, AT1G63520, NF-YA2,
CBSX3, TBL33, AT1G29100, AT4G04980, AT2G41945, AT4G12950, PXY, AT1G19980, AT1G29465, BAT5, VAT1, AT5G19025, AT5G55210, AT1G52770, PPR336, AT5G44380, AT1G77570, OTP80, CYP89A6, AT3G04210, RTM3, AT4G13230, TOP1BETA, KEU, GRF4,
AT4G00040, AT3G57930, XLG1, GLR3.4, AT3G28590, AT4G27435, AT1G48970, AT5G44572, AT3G46920, SCRL14, PPa3, AT2G19000, AT2G34030, AT1G01180, EMB2217, TAF11b, AT4G17200, AT3G11380, AT2G02970, AT2G34820, AT2G43610, AT1G59790, GH9A1, AT3G07190, AT4G02230,
AT1G16560, AT1G03570, AGAL2, AT2G21550, AT4G11690, PYD4, MIR426, AT2G20921, PMI15, OEP16-3, AT2G03565, GGT1, AT3G09570, AT5G25320, AT5G01300, AT2G18270, AT5G59050, DAR2, AT3G52345, PLDBETA2, AT3G46901, MIR416, ACX5, AT1G16270, SIB1,
ZKT, AT4G32190, SDP1, MES18, AT4G34800, AT5G61200, ECP63, PGR7, FUT11, AT3G23955, AT1G04425, AT4G39050, SMO1-1, AT5G38270, AT3G59845, AT2G21440, TPR13, CESA6, AT5G18720, AT5G25102, HSBP, AT3G43940, AT5G39471, AT4G10430, ATK3,
AT5G36190, AT4G12380, AT1G70380, HGO, AT3G25013, AT1G61450, AT3G27510, AT5G50230, CYP71B34, HOL3, AT4G27840, AT2G38790, AT4G26370, AT5G09620, AT3G46050, AT3G23390, AT3G11600, ECA1, ROD1, AT1G78280, AT1G01890, AUR3, AT1G58122, CA2, AT2G12900,
BDG1, TOC75-III, AT5G63270, TPL, PUR7, AT4G19820, LHCB4.1, AT5G26760, GPX4, LAS, AT5G60805, AT1G56555, SK10, FAP3, FBP7, CCT, AT2G03770, AT5G25840, AT4G29620, AT4G22630, AT3G51320, SAHH2, AT4G19420, EGL3, AT1G64320,
LRE, WR3, p24beta2, AT4G39290, AT1G18960, AT1G32140, AT1G15385, AT5G42410, AT4G20290, TRFL8, AT5G38250, AT2G32520, EBF1, NAC024, AT1G56150, RALFL17, AT1G56045, AT2G43960, PIRL9, AT2G34080, AT3G19620, AT2G28270, RR18, NAC010, AT5G39940,
AT3G47400, AT5G04010, AT1G70780, AT2G25500, AATP1, GLP4, AT2G23360, AT1G69680, PTAC2, AT3G55760, AT5G26100, AT2G42480, AT1G20890, AT5G20610, AT1G77890, AT3G02290, AT1G23780, AT3G17780, SQE2, IRX3, AT1G15760, AT3G24260, AT5G39630, AT1G30260, AT1G10810,
AT2G28970, AT1G30750, AT3G56230, AT4G00030, AT5G01790, FBS3, AGL72, AT1G44941, AT2G30020, ABCG10, AT1G64020, AT1G50930, AT2G30850, AT1G18160, AT5G01070, PAS2, AT3G09510, TRM30, TMAC2, JAC1, AT1G33840, AT3G60520, AT5G40300, LHCB3, BAP2,
AT1G06420, MIR420, VSR6, CDT1B, AT3G02590, AT4G19460, AT1G53325, AT1G11520, AT3G45390, CPL5, FTSZ2-1, AT1G65130, AT3G24255, AT2G34530, MC5, RLP7, AT5G61370, AT1G80810, AT2G28720, CHX21, PI, CNGC15, AT1G62160, AT2G24330, LEA7,
IQD13, CER10, AT5G13940, AT5G38890, AT2G15710, cPT6, AT1G42120, AT4G12731, AT2G42370, AT1G71235, SEC15A, AT4G04730, AT2G03380, GLTP2, AT3G09180, OPT3, AT2G20465, A/N-InvD, PGAZAT, AT4G31620, AT3G13230, CHX24, AGL83, CHR1, PRXCA,
AT3G49725, AT1G61270, DG1, EXO70H1, AT3G17620, UBP18, TOP6B, AT1G80745, AT1G49390, AT3G13690, AT1G31660, AT1G60680, PFI, MIR827, GH9B15, AT4G18490, NUDX25, AT1G15002, AT1G75070, Cpn60beta3, AT1G18070, AT2G36053, emb1273, MBD7, CHUP1,
AT3G28190, AT2G28315, ZAT11, AT5G12110, HEME2, NFD4, FAD6, LAC17, AT1G30795, AT3G11780, AT4G09432, HMT-1, AT3G47010, AT5G51920, SIP1, AT3G53490, AT1G26420, AT5G48575, AT2G42670, AT5G47306, CLE10, NUDT8, MYB16, AT1G15800, AT1G05562,
DBP1, AT5G66810, IMP4, MYB120, AT5G19870, AT3G13800, SUC9, AT1G22690, AT1G18210, NTMC2T6.2, AT1G19370, AT4G36580, AT1G32600, AT4G36945, AT4G36560, AT5G37930, AT5G11412, AT1G42980, AT2G28870, AT1G22200, AT1G67238, AT4G30650, TBL3, OEP6, AT5G19440,
AT5G48740, AT1G62690, AT1G13920, PRB1, AT5G46060, IRX15, AT1G49350, AT5G20060, AT1G16858, AT2G44930, AT1G03022, AT1G25480, AT3G15860, AT1G15240, NAC2, POM1, GATA9, AT4G31520, AT4G35140, AT5G51840, AT5G58750, AT1G18680, AT5G25340, UMAMIT36, VSR7,
AT5G62200, TDF1, AT4G16355, ZFP11, FUC1, GRP19, AT1G27050, PUM21, AT4G31460, AT1G69570, sks7, AT1G59950, AT4G17000, AT4G12280, AT1G29760, AT2G30550, AT1G12000, AT5G37140, IDA, AT3G48790, AT4G31330, SUC7, AT4G20250, AT4G35110, VAP27-1,
AT5G36280, PYD1, AT1G27213, AT4G23900, AMY1, AT1G57860, AT1G73700, AT3G13010, AT4G39020, GONST2, GH9B14, AT1G52820, AT5G62580, AT4G05497, AT1G19690, AT3G10415, BFN1, AT2G25350, AT3G20690, AT4G38552, AT3G11250, GRP4, AT3G54410, PPa4, ALMT9,
DAZ2, AGP25, AT3G18773, AT5G19050, AT2G29300, SK2, ST4C, AT1G38630, RTM2, AT3G58250, AT1G11110, AT5G51260, AT5G53960, cpHsc70-2, TOC64-V, AT3G52700, AT2G11778, SAUR20, CASP4, AT1G20760, AT5G12420, IDH1, AT5G04980, FLR1, AT5G35760,
AT2G16580, IAA33, AT5G46780, AT3G48275, AT4G36420, AT1G02570, IDH-V, RLP54, PCB2, AT5G56440, AT5G08250, FRS3, AT3G20850, BBD1, AT3G03500, AT3G48240, AT3G13061, HWS, AT3G20260, PHT1;5, POP2, AT5G64230, AT3G28830, FLA9, SK5,
CT-BMY, BT1, AT5G38700, AT3G43431, AT4G37710, AT4G10930, AT1G73040, AT3G56891, AT3G07310, AT3G62550, DRP4C, AT1G54930, SYP112, AT2G01360, AT5G02180, AT5G42060, AT3G13277, AT3G58730, AT5G22210, AT2G35680, AT1G50980, AT5G35160, AT1G17160, AT2G33190, AT5G39460,
CYP76G1, AT3G25550, FDM3, AT2G47360, AT1G57630, AT3G11350, AT3G60090, TGA9, AT1G53282, AT3G03510, ARI11, AT5G61180, RABA1g, CYCP1;1, AT1G80470, AT3G52550, ZCF37, XPB1, VAG2, XW6, AT4G30690, AT1G69430, AT3G60960, AT4G13220, AT1G34110,
AT1G02550, AT3G10590, AT5G66960, ARC5, PGM3, AT1G20925, AT3G19910, AT4G37240, AT4G31660, AT3G02650, AT1G22885, VFB2, AT5G17850, AT1G57550, AT3G14190, AT5G55055, AT1G18760, XIP1, AT1G33090, RAB8C, AT5G59055, AT4G33040, AT5G51540, AT3G05280, AT1G05990,
AT4G32640, AT1G62840, AT1G11362, AT2G42180, CEP3, AGP4, LPPgamma, AT1G22480, AT4G20040, AT2G44400, AT1G48740, AT3G05440, IAA29, AT1G02760, AT5G01980, GSTF3, MORF4, AT2G20500, AT3G46450, AT3G22720, AT4G08760, AT4G22320, AT2G15185, AT3G46070, AT5G22920,
AT2G25510, AT1G73390, P1R1, AT1G29850, THFS, AT4G24070, PUM22, SKIP5, AT1G22750, AT5G24840, AT4G29030, AT2G46850, AT3G25795, AT2G18860, MIR163, AT5G42850, PIF4, AT1G61470, ARAB-1, AT4G02425, AT3G46720, AT1G14010, DOF2, AT4G23780, AT2G25410,
AT2G28580, AT3G05150, APD2, AT2G18196, AT1G75170, AT5G18362, AT5G64640, AT3G42770, PIN8, AT2G22660, HP6, AT3G52760, AT5G08090, FUT10, NAC046, AT3G47660, AT1G72760, M10, AT3G21130, CLE20, AT1G43666, AT3G46690, AT3G22030, AT4G09300, SQE3,
DL1, AT4G03450, DCL4, AT1G14230, AT3G45080, PDE345, AT4G15820, RPK1, ABF3, AT1G64620, FLA6, AT3G27210, AT3G14970, AT4G31985, HSL1, AT2G38905, GATL3, AT3G01250, AT1G65010, AT2G46567, AT1G66920, cPT5, ATL1F, AT4G28020, ABCB20,
ARR7, AT1G78140, AT5G61050, ADF3, AT1G31450, AT1G14220, ENODL3, SIP4, NIMIN1, AT1G59630, AGO3, AT1G32880, AT1G75200, AT4G13130, AT5G16520, AT5G01890, AT4G38495, AT4G16095, AT3G10986, CML43, MGD1, AT1G80220, EXPA14, MYB46, APC1,
CRR22, ISU2, AT1G74860, AT3G07340, AT1G03670, DUR, AT4G39952, SPD1, AT1G23250, AT2G44760, AT4G20970, AT5G48370, AT4G31250, AT4G21250, NACA2, GAE3, AT4G29710, RTFL2, AT2G35120, CYP89A9, EMB3143, AT3G26350, AT1G21810, AT1G73770, ERF71,
AT1G02670, AT3G21000, ZIP7, AT3G49744, AT3G18450, AT5G14990, AT2G34970, AT5G60250, SCP2, AT5G11820, RANGAP1, AT5G54890, AT4G17098, AT5G49060, AT1G20130, AT5G26640, PUX2, AT5G65687, AT5G57700, OVA6, AT3G04820, AT4G25070, AT1G75550, AT1G18490, STP6,
AT2G14290, AT4G39630, AT1G06148, AT1G26390, MYB14, AT4G35510, PRF3, AT1G44120, AT5G55870, AT5G45630, ADF5, CRF6, AT3G03610, AT5G11960, AT3G62097, AT1G06330, AT1G67920, LOX5, AT5G14510, AT1G21480, AT2G21210, AT5G04267, AT4G03150, SAUR29, AT3G13672,
AT3G05937, AT4G18450, AT1G76700, AT4G27395, G18F, AT3G13662, AT4G38052, AT4G16230, CDKC;1, AT1G11300, RGF2, AT3G05810, MIR822, AT2G37750, HSFA7A, AT3G27870, AP19, AT1G74800, 3BETAHSD/D1, AT4G22265, PSK1, OFP17, SPL7, ENA, AT4G38650,
TUB6, AT1G07560, AT1G20515, AT1G71470, BIR6, AT5G46820, AT1G49830, SHH1, ATE2, AT4G03220, PRS3, PRA7, AT4G29760, DI21, UGLYAH, AT3G57540, AT4G12990, AT1G50080, AT1G51130, RPS14, CAT4, SYTD, AT2G27390, LYK5, SPL2,
GATA1, AT1G17030, AT5G35660, AT3G60340, NAC073, AT1G55690, SK21, SE, AT1G13380, AT3G52535, AT1G48840, AT1G09176, MES6, AT2G28090, PLP3b, FRS7, AT1G52780, AT5G03350, AT1G77350, AT4G02541, AT5G58400, NAC057, ENODL18, RR17, ATTRX4,
AT1G51410, AT3G60670, AT3G52630, AT1G79090, AT4G15970, AT5G40970, AT3G26440, AT1G24000, AT3G09800, THO7, AT4G14530, AT1G75090, AT4G15700, CAT2, AT2G43860, AT3G20280, AT1G72140, AT3G27900, AT5G65120, SCL13, PFC1, AT3G58530, AT1G16000, 2-Cys Prx B, TPS10,
AT3G23570, AT5G47190, AT1G78820, AT4G20430, AT1G20410, AT2G05294, AT1G55220, MIR397a, MIR164a, RPL16A, AT1G09310, ESP, AT4G32820, AT1G56140, AT1G79150, AT1G58037, AT1G29430, PPOX, AT2G05580, AT2G32880, AT5G39880, AT5G01570, AT5G46510, MLO14, AT1G01100,
AT1G32780, ULI3, AT4G04360, AT1G05860, AT5G05657, AT3G21570, AT4G36610, ATPMEPCRD, AT5G03050, AT4G09110, ABCG17, AT1G22700, AT4G22960, AT2G41600, VCL1, BAM4, AT1G79910, PIF7, AT3G53065, GLR2.8, EXO70C2, AT5G28823, RGLG2, AT1G52110, AT3G12775,
AT5G09280, RHS14, KCS15, UBP3, AT2G27505, AT5G20950, AT4G26960, AT1G64800, AT1G59860, AT1G27700, AT2G15325, HIK, AT1G16705, AT3G19530, CAL, AT4G19370, TT4, GDAP1, AT4G36180, ANAC087, MC2, AT5G18750, AT3G04200, RUS6, ABCI12,
AT2G27520, MIF3, iqd2, GSL09, AT5G53742, AT1G33750, BPS1, CCP2, CRR2, WLIM1, AT2G43880, AT1G75870, AT4G37175, HAI1, AT4G28480, AT5G53840, MSL6, AT2G24240, AT3G59130, AT2G32150, LIL3:2, AT5G58120, AT1G78070, ATDUF1, AT3G56410,
GATA23, AT1G01170, AT5G64130, AT1G21500, AT5G05985, AT3G13857, CIP4, AT5G17350, WNK5, AT5G39450, BGAL14, OZF2, Toc90, NAT7, AT1G77750, SEC22, RING1, PHS1, AT2G39650, AGP19, UNE9, PSAE-2, AT3G15690, GFA2, BLOS1,
PAL1, AT4G33280, AT5G54375, AT3G16330, AT4G18815, DGK3, SPS2F, AT3G52285, AT2G30942, SRC2, AT2G36030, AT4G09940, AT1G50070, AT3G19320, AT1G05670, ERL2, AT1G24145, AT5G19390, AT3G15520, CLE16, AT4G23540, AT2G02410, AT2G40400, CLE11, AT5G47000,
AT4G02655, AT3G02480, AT5G03452, AT1G77340, EMB3111, AT4G17940, AT5G62840, AT2G06908, AT3G59455, XTH18, AT1G06925, AT5G16700, ATSTE14B, AT3G11560, NRPD1B, AT2G31990, AFH14, AT3G50640, RALFL5, AT5G16810, MEF18, AT1G27850, IQD30, CPK24, emb2170,
ARF16, AT-HSFA5, MGP4, AT5G64030, ADT5, CHLM, AT3G20710, AT2G10450, AT4G35500, AT4G01260, CPK26, RD22, MPK16, AT1G77960, AT3G09870, AT1G67855, AT4G38050, AT2G01610, NAS2, AER, AT1G06923, PSAH2, AT3G27220, AT2G41231, AT5G67630,
AT4G15050, AT4G01535, PERK14, CHI, AT2G37150, ALA2, AACT1, AT2G41780, POLD4, AT1G64010, AT3G02370, AT3G25570, AT3G15770, AT1G79770, TRFL4, AT5G61495, MIR319a, AT2G23650, AT5G35740, PHE1, AT5G52552, AT3G26490, AT3G53010, AT3G03140, AT1G50575,
TGG2, AT4G00880, AT1G04340, AT4G01328, AT3G62540, ABCB3, CYP94D2, AT3G56930, AT5G01460, AT1G09870, AT3G60050, AT2G15300, AT3G54130, AT4G01330, EDA24, WRKY26, SGR5, AT4G34330, AT1G23160, WPP1, AT2G22650, AT1G80580, NIK1, AT2G26520, NATA1,
AT2G30650, IDD12, TPR12, PPD5, AT1G26930, AT5G44850, AT2G15640, PANK2, AT1G55760, AT5G41730, AT2G44600, BGLU33, CYP702A3, AT1G69480, PEX12, AT5G38130, TIM17-1, SERAT2;1, AT3G13660, TOC33, SSL1, AT2G29040, AT2G18910, PWP2, AT3G13898,
AT5G48210, HSF4, HCT, AT3G26235, AT1G23050, CER7, AT5G03944, AT4G20190, ABCF4, AT1G74870, UBP1B, AT3G56580, CPL2, AE7, GDU3, AT5G64110, TSM1, AT1G71940, SNRK2.3, AT1G28690, FEZ, AT5G65320, AT1G30350, TTG2, NAC042,
PIRL4, NHO1, UGT76C1, AT1G15600, AT5G59616, AT1G50270, AT3G21210, GSTU7, AT5G51470, AT5G55460, FRO8, LCR56, AGL89, AT5G44400, AT3G24250, CHX20, PUP1, emb1027, AT4G33540, DSS1(V), AT3G42180, AT5G05750, ABCA2, AT3G15220, TRP1,
AT1G70960, SDH4, AT2G33420, AARE, CYP78A5, AT2G34670, AT1G70120, AT2G25050, RCF3, AT5G54850, AT3G29110, AT1G48400, SmD3, AT5G45745, AT1G68526, AT1G20550, HMGB3, AT4G15040, DRP3A, AT1G78480, AT3G13525, MYB88, AT3G58330, AT4G29680, AT2G17540,
AT2G42910, EXPA5, HBT, AT1G03982, AT1G03820, AT4G01533, AT4G19250, AT3G03130, YLMG1-2, CYP718, AT3G24535, AT4G29905, AT3G62050, AT4G14103, AT2G15630, AT5G40140, CEG, AT2G03010, AT3G62590, FLS5, GLYI7, SOX, PRPL35, AT2G22795, AT5G06610,
APO3, RLP47, LCR37, AT5G15000, DIR6, AT5G50500, AT3G07890, EXO70G2, MIR851, NDC1, AT4G10420, AT3G45260, AT3G07570, UGP1, GRP-3, U12, AT2G19750, AT4G18335, AT1G64563, HDA18, AT2G01640, TPPG, MOT2, AT3G20720, AT1G65484,
AT4G22160, AT5G47250, AT3G05905, AT1G70280, AT4G28652, AT4G34412, AT5G01860, AT1G76200, AT5G61040, RPC14, UMAMIT30, AT4G19720, AT4G35030, SGT, TRXF2, NAKR3, AT2G35605, AT1G72416, AT5G04000, AT1G68238, AT2G40711, AT5G63020, AT2G21670, AT2G40095, AT3G06270,
AT1G18486, AT3G58720, AT2G32910, APG5, AT3G21781, NEET, AT4G04090, AT1G33811, AT5G16880, AT2G29452, AT5G58720, AT1G54220, HB-12, AT5G54630, AT2G47680, AT1G75800, AT3G05327, CAT5, AT2G24250, AT1G32920, AT1G60300, PI4K GAMMA 1, AT5G24735, AT1G27900, AT3G54040,
AT3G55590, AT2G03660, AT4G26460, AT1G54420, HK5, AT3G59052, AT3G53370, UGT75B1, RLP40, TIFY8, AT3G49055, AT1G02380, YKT61, TO1, NEK2, AT5G51890, AT3G02390, AT5G38396, MIR173, NAC077, AT5G41460, AT3G49330, LCR45, BUBR1, AT5G18420,
ENODL9, AT5G48385, AGC2-1, AT1G31080, AT1G71350, AT1G21080, SYP52, AT4G36790, AT5G09480, A/N-InvC, AT1G24530, F8H, AT5G52880, PEX11D, AT5G47130, AT5G66080, PAP22, AT4G30050, AT1G77932, AT3G44783, AT1G26790, AT2G23060, GSTU1, CDKB2;1, AT1G01350,
DMP7, AT3G14520, TRM6, MYB86, AT3G13700, AT4G22592, AT5G35631, AT1G10180, RUS2, AT1G47390, AT4G00467, HB16, AT2G03610, AT5G46013, ROPGAP3, AT3G51325, ABCC3, ASN3, GFAT, UBQ10, EMB93, LHCB5, AT1G27752, GR-RBP5, FBD1,
AT1G68730, TPPC, AT2G18840, POLA3, AT4G31170, AT1G34580, XTH17, CESA10, AT1G65170, AT1G33440, AT4G36120, AT2G20625, AT2G25920, RLP3, AGP7, emb1997, HDS, AT3G16930, DUF4, AT2G41415, AT3G49650, TTN8, AT5G03380, AT1G78840, AT1G34047,
CYP704B1, AT3G23255, AT1G72220, NDT1, AT2G36440, NFXL1, AT3G50835, AT2G23100, AT1G80380, AT5G53640, RLP21, AT1G17430, AT3G53810, AT5G15022, BPM3, AT5G12280, Hop1, AT5G41950, AT1G16180, AT3G21470, AT1G01640, AT4G09420, AT1G53450, AT1G20030, AT2G44360,
AT3G43930, AT4G33690, AT5G52700, SAT32, AT1G51890, AT1G63790, SPK1, AT3G04250, MIOX2, AGP9, AT1G43680, AT3G53965, AT2G37840, AT1G31670, AT1G51355, AT4G21300, NPR3, AT3G62860, AT3G54200, PDLP8, LBD18, APX6, AT1G65140, CML38, AT4G18100,
UBC5, AT2G35410, GLCAK, AT2G05410, LSF1, AGL52, BAM6, p24delta5, AT5G64855, AT1G16860, AT4G16960, AT2G27630, AT3G47910, PTAC16, AT3G29580, TIM10, GME, AT5G25430, AT1G77930, AT5G28010, AT3G56760, ASY3, EMB1895, KUP5, AT5G25770,
ATPMEPCRC, AT3G41979, AT4G03010, AT1G75650, LCB1, PP2-B5, CEN2, WRKY18, AT4G11655, AT1G03990, AT1G71370, AT5G65000, AT5G20670, AT4G13100, AT5G04910, AT1G70620, AT1G52860, AT4G24290, AO4, AT5G57887, CYP71B23, AT3G48209, RHS8, IAA5, UREF,
AT2G12461, GDPD2, RLM3, AT2G37470, AT3G61930, UNE17, AT4G26790, AT2G16530, AT3G04545, AT1G65570, CSI1, AT1G80940, AT3G48346, AT1G16100, RALFL20, AT1G44085, WAKL5, AT1G71730, AT4G16475, AT3G46760, AT4G19160, GAUT10, PYL3, AT1G26430, NF-YB5,
APX3, CPNIFS, SETH6, AT1G79620, AT1G76600, ABCB1, AT1G14940, UBC3, PDK1, XTH3, AT5G64541, AT4G03230, DRP5A, DAN1, CRK8, PIPK11, IAA20, AT1G13480, AT1G56145, AT2G32645, RWA1, BZIP53, FC2, AT3G45670, IDH-IV,
GRF8, PDE135, AT5G09430, AT4G22580, ATOZI1, NF-YA10, DOR, UBC12, AT1G75210, AT3G24710, EDA5, PUM24, CYP706A7, AT1G66940, UMAMIT42, AGL105, AT3G16220, AT4G37080, AT3G09700, AT3G25580, AT5G19810, AT3G53170, AHG2, EXPA13, AT1G01305,
AT1G25260, AT4G38090, AT2G30505, AT1G34490, AT1G74610, AT4G02620, EXPB1, WIH1, GAMMA-VPE, AT5G46990, NAC023, MIR169h, CYP88A3, AT4G32080, AT5G46920, CYP707A2, AT2G18330, HDA2, AT3G04330, AT5G37310, PSP, ARI9, AT4G23510, CYP710A1, AT4G33610,
TAF12, GIP1, UGT71C3, AT1G08040, SRF4, ACS, MST1, SUC6, AT3G57420, AT5G67220, AT5G20310, AT1G64680, AT5G11500, ATK1, UBC30, AT3G25577, CYP96A11, RS31a, GATA16, AT4G29550, VIIIA, AT1G77280, BAT1, RAS1, PSB28,
AT1G09190, AT5G55050, AT3G43910, ARF1, DUF 10, AT4G10925, SUMO1, AT4G28380, UGT73B4, NAC003, AT4G13918, AT4G13190, AT4G31810, AT3G04320, AT2G19610, AT5G19760, AT5G14890, WRKY48, AT5G20260, AT2G31725, PAD1, MYB67, AT1G61930, BBX10, AT2G46550,
AT4G17713, MDAR1, AT3G49440, AT5G22545, HMA5, AT5G11325, AT1G23520, UMAMIT3, AT1G50220, AT4G21630, AT1G49250, LCR32, CYP705A28, SYP21, COBL11, AT1G22910, AT1G28280, MIR777, AT3G03770, AT1G64625, AT5G18850, AT5G60980, AT1G76020, AT1G52050, AT1G15850,
AT3G60760, AT2G39710, AT1G26410, AT5G44590, LCR55, ZPR3, EMB2423, AT1G16225, AT3G21400, CASP5, CYTC-2, AT1G80133, AT5G20970, DRL1, AT5G54370, AT2G44581, PERK9, AT1G18360, SLK2, AT1G49800, BRK1, AT5G39380, AT2G15500, EMB2804, TBL11,
SDH7, AT4G12940, AT1G76780, AT2G24290, AT1G50690, CAP1, GulLO6, ADK1, AT2G43340, AT1G61240, AT5G11470, AT3G19430, FRA8, AT2G21185, AT3G14490, AT1G32650, COBL6, AT4G03140, RABC2A, TLP3, AT5G43390, ARP7, AT1G48560, AT1G32220, BGAL15,
AT4G16220, BLH11, AT1G64300, AT5G53100, AT4G28030, RHL41, GALS1, AT4G01700, AT1G66130, ASPGB1, AT1G10140, HB2, AT5G54200, AT1G09812, AT5G01881, AT1G27890, AT5G48190, scpl20, AT2G45300, AT4G22635, ARV1, AT5G56890, AT4G17270, AT2G16405, AT4G23590,
SCAMP4, AT5G50290, AT3G49550, AT5G24040, AT5G54820, AT5G54130, AT5G46105, AT1G11030, AT1G77770, AT3G07195, ARI13, AT2G40200, CRF12, AT1G66220, AT1G16260, AT1G30670, AT3G28780, ELP6, AT2G36950, AT2G46735, AT5G59110, AT1G03106, AT3G01030, AT1G05510, AT5G16286,
AT5G38570, AT3G20160, BGLU46, ROPGEF3, PUT1, AT1G30282, AT4G02733, AT2G01920, AT5G17560, AT1G15350, AT2G35910, AT1G04684, AT4G40000, AT1G09580, AT3G15960, AT5G43020, AtRZ-1b, ATMPK8, AT1G13630, AT2G47530, AT2G30180, MEE27, NTL, AT4G19890, AT2G05786,
AT1G74780, PAM1, AT2G02900, AT2G29520, AT3G02840, AT3G13062, RDUF1, AT4G10510, PPDK, AT3G15111, AT1G53760, EGY3, AT5G67410, AT2G18370, AT3G09970, AT1G68410, AT1G12450, ckl4, SCPL34, BGAL2, CYSB, ABCG41, AT3G29830, AT4G16030, AT3G22410,
AT2G17070, AT3G06880, CRF8, AT2G20970, AT2G45040, KIPK, AT3G13335, RALFL19, AT5G58412, AT2G39790, AT1G22420, AT2G37160, AT2G22270, AT3G13432, EXPA6, PR4, AT2G18200, CXE5, ACL5, AT1G12460, AT5G43245, PrfB3, AT2G16460, AT3G49305, AT1G51970,
AT2G26800, AT3G46870, AT3G58940, BRI1, AT5G01880, AT4G37170, IQD19, AT1G62170, AT2G39530, CRF5, RPS2, AT3G14360, GC4, AT2G22122, AT2G16230, AT1G16950, AT2G38900, EMB1865, ARA1, AT5G54860
